ITGB6
Homo sapiens, miEAA, miRTarBase mature

microRNAs (4):
- hsa-miR-335-5p
- hsa-miR-376a-5p
- hsa-miR-4267
- hsa-miR-4539
